Disease: autosomal dominant intellectual developmental disorder 7
Species: Mus musculus
Database: Rat Genome Database disease ontology annotations
Description: An autosomal dominant intellectual developmental disorder that is characterized by intellectual disability including impaired speech development, autism spectrum disorder including anxious and/or stereotypic behavior problems, and microcephaly and that has material basis in an autosomal dominant mutation of the DYRK1A gene on chromosome 21q22.13.
Identifier: DOID:0070037
Synonyms: autosomal dominant mental retardation 7; autosomal dominant non-syndromic intellectual disability 7; DYRK1A-RELATED CONDITION; DYRK1A-RELATED DISORDER; DYRK1A-RELATED INTELLECTUAL DISABILITY SYNDROME; DYRK1A syndrome
Parent terms: is a autosomal dominant intellectual developmental disorder
Evidence codes: IAGP association of genotype and phenotype; ISO sequence orthology

Genes annotated directly (1):
- Dyrk1a (dual-specificity tyrosine phosphorylation regulated kinase 1a): IAGP from MouseDO; ISO from OMIM; ISO from ClinVar PMID:16199547
